Relations of Homo sapiens CAVIN2 in MSigDB transcription factor motif sets, through Pathway Commons

CAVIN2 has its expression controlled by ATP12A; CEBPA; CEBPB; CEBPD; ETS2; GATA1; GFI1; LEF1; LMO2; MAFG; NF1; NFE2L1; PAX4; PAX6; REPIN1; SRF; STAT1; STAT2; TCF3; TCF4; ZEB1; ZHX2.